Organism: Homo sapiens
Source: Harmonizome dataset Klijn et al., Nat. Biotechnol., 2015 Cell Line Gene Mutation Profiles
Set type: cell line
Association: gene-cell line associations by mutation of gene in cell line
Measurement: single nucleotide polymorphism by microarray

Genes (120):
IRF5, RRP8, ZNF219, SYT11, C16orf86, FLRT2, GFRA1, SIX5, BMP1, TCF20, GMPS, XPO4, USP11, ING3, DMXL2, FEM1C, SP140L, EHBP1, STK11, ELOVL2, ADD3, KMT2C, TBX18, PWWP2B, DPF1,
EFNA4, ARHGAP44, PDZD8, TNK1, SLC6A17, UBR1, USP36, CEP44, KRAS, DDX6, FRS3, MT4, DYRK2, IFT70A, ADCY6, IGFBP2, LTBP3, EPRS1, CLASP2, CHD8, MT1A, EXT2, ACADSB, IGF2BP3, VCL,
TARBP1, FBXW9, PTGS2, MTHFSD, HACD1, ASMTL, ZBTB12, FHIP2B, SYNPO2, ZC2HC1C, ROBO3, PIGO, INHBB, EID3, PTGFRN, DCLK1, FZD3, SLC12A6, VWDE, LMBR1L, PCDH17, FGA, TWIST1, TRIM3, THNSL2,
KAT6A, RCC1, SERINC3, TRMT2A, ALYREF, FSTL5, RALGPS1, CCNL2, PCYOX1L, PUM2, KEAP1, EXOC6B, MAD1L1, BNIP2, LRRC42, ZFP64, TGFBR3, SETD2, SULF2, ZNF214, RAB11FIP1, RNF208, STX16, SLCO1B3, ANKRD27,
RAPGEF3, POLE, LAMB2, AMPD3, AK3, TP53, SNAPIN, PIGV, GALNT7, WWP2, SLC36A1, STARD8, LATS2, MT3, EFHC1, MBD5, NPBWR1, BMPR2, TLN2, TAP1

Set: NCI-H2030
disease: adenocarcinoma; non-small cell lung cancer (lung primary) (Cell Line Ontology, CLO_0008041)
